rhombomere 2 ventricular layer
Mus musculus, Alliance of Genome Resources curated wild-type expression

Identifier: EMAPA:16787
Parent terms: is a rhombomere ventricular layer; part of rhombomere 2 lateral wall
Aspect: anatomical structure

Genes expressed here (1):
- Lmo1 (LIM domain only 1): (TS16, RNA in situ) PMID:17676642
